Organism: Homo sapiens
Source: Enrichr library Pfam InterPro Domains
Set type: genes whose proteins contain a domain or belong to a family
Resource: ftp://ftp.ebi.ac.uk/pub/databases/interpro/

Genes (70):
AIRE, ASH1L, BAZ1A, BAZ1B, BPTF, BRD1, BRPF1, BRPF3, CHD3, CHD5, CXXC1, DIDO1, DPF2, ING1, ING2, ING3, ING4, ING5, INTS12, IPR001965, JADE1, JADE2, JADE3, KAT6B, KDM4A,
KDM4B, KDM5A, KDM5B, KDM5C, KDM5D, KDM7A, KMT2A, KMT2C, KMT2D, KMT2E, MLL4, MLLT10, MTF2, NSD1, NSD2, NSD3, PHF1, PHF10, PHF12, PHF14, PHF19, PHF2, PHF20, PHF21A, PHF21B,
PHF23, PHF3, PHF8, PHRF1, PYGO1, PYGO2, SHPRH, SP110, SP140, SP140L, TAF3, TCF19, TRIM24, TRIM28, TRIM33, UBR7, UHRF1, UHRF2, ZMYND11, ZMYND8

Gene list: Znf PHD
